Organism: Homo sapiens
Source: ChEA3 tissue library, endocrine glands
Content: genes co-expressed with the factor in samples of this tissue

Co-expressed genes (299):
LPGAT1, ADGRA3, DENND1B, SYNCRIP, ZBTB41, KLF13, RPS3P7, MSL2, ZBTB44, GPRASP3P1, SLC66A1LP, LIN7A, CELSR1, ACE2, NEBL, PRDX3P4, RP11-709A23.2, SH3D19, IQCF3, GFPT1, SASH1, FER, ISM1, PTPRJ, SPECC1L,
TRDMT1, ANKRD61, SLC4A4, PRKX, GEMIN4, CAPN7, BCL2, AHCYL2, HIPK3, IRS1, AC078899.1, TFCP2L1, FAT4, FBXL3, IGSF9B, TMEM245, MED13L, PARM1, RAB5CP1, SLC26A7, BMPR1A, TLN2, WWOX, SNTB2, RAPH1,
GLIS3, DNAJC13, LRP8, TEX47, TMEM123, AKAP1, WAPL, TAS2R64P, ADD3, MTR, RANBP2, CDK13, SETX, HSD17B4, SLC1A1, RTP3, SMAD4, PRDM11, THAP12P7, PFKFB2, ZFYVE9, RNF216, CCDC85A, ARID1B, DOCK5,
PPP2R5A, NMNAT3, CEP128, RP11-47G11.2, MBTPS1, RP11-529F4.1, HERC2, BIRC6, EFCC1, PELI2, TRIM2, RP11-411G7.2, CTAGE4, INVS, POLI, EIF4G2, PARD6G, SNX13, KDM1B, TMEM50B, MFHAS1, MTNAP1, PKD1L1, TENM4, KCTD8,
RP11-956A19.1, ZNF792, TGFBRAP1, BLTP1, CTD-2381F24.1, CEP120, SYNDIG1, DOCK1, EEF1AKMT2, RP11-349G13.1, ZNF148, ZXDA, SBF1, HECTD4, ATE1, SORT1, WBP1L, RP11-231C18.3, ZBTB16, TM9SF2, LRP2, SPCS3, FAM169A, AGAP1, BMP8B,
AC060834.2, AC005822.1, RABGAP1L, AAK1, LRP5, CDC14B, PUM2, RP11-227D13.2, SHOC2, KIAA0825, RELCH, PIAS1, FEM1B, ZZEF1, CLN5, ITPR1, RPL34P21, PLA2R1, TMT1A, TRMT9B, RNF148, ATP8B1, NR3C2, DPRXP5, ZHX3,
RP11-700P18.2, ARHGAP6, WDR72, CTD-2561J22.3, PHKB, APLF, CDON, EXOC5P1, LRP1B, ARHGAP31, PI4K2B, ZSCAN5C, MAGEE2, TRIM53AP, SLC5A8, SCT, CNOT1, FLT4, DBX1, FAM120A2P, HMGB3P9, SLC25A24, LIFR, RALGAPA2, DDX10P2,
RP11-934B9.3, LHFPL7, CDC42BPB, LLNLF-173C4.1, FBXW2, CCDC190, GRIN2C, HECTD1, AP000857.2, ANKRD27, TBC1D3P4, RP11-155G14.5, PHF5AP1, USP34, SH3BP4, USP54, TASOR2, RABGAP1, STAM2, NFIA, TRAPPC10, DMXL1, STK24, RP11-290H9.2, FOXE1,
PAFAH1B1, RELN, UBR3, PTPN13, RP11-677M14.6, TOP2B, ABCB11, VPS13D, YEATS2, HUWE1, STARD13, PRPF8, PTP4A2P2, GS1-165B14.2, LRIG1, RP11-632K20.7, SLC20A2, MAGI1, RP11-65B7.2, RP11-568G11.4, SACK1B, APPL1, ALG3P1, SHPRH, BMP8A,
PEAR1, PRKCQ, POM121L6P, PTPN4, AFF1, ZNF804B, DNAJC14, ARHGEF12, RP11-212P7.1, AKT3, CYP2D6, FOXO1, RYR2, FDPSP2, PIK3C2A, DICER1, SETD3, ATP8A1, DDX10P1, RP5-875O13.6, ALDH18A1, TMTC2, AC005588.2, SNX4, GPR180,
GPR135, SHLD2, TCHH, CREBBP, SRBD1, PLCH1, KLRC4, GARIN6, SIPA1L3, SUCLG2P2, ABLIM1, CDC27, SMAD9, SEL1L, TXNDC11, BTBD7, THADA, SYNE2, RP11-528A10.2, AC117947.1, SLA, CLECL1, KB-1592A4.16, KDM4B, NCBP1,
ZHX1, NMNAT1P1, RPL23A, EDARADD, SACM1L, KRT19P2, WDR7, GAL3ST3, BMP2KL, GOLGA3, COPA, CHD6, CCNL2P1, ABHD13, TMEM164, FZD4, TASOR, UTRN, PTPRS, ACADL, GLUL, DLG1, HYOU1, TBL1XR1

Transcription factor: PRMT3 (protein arginine methyltransferase 3)
